# protein C deficiency

Organism: Homo sapiens
Source: DISEASES (Jensen lab), knowledge channel; confidence from 1 to 5

A thrombophilia that is characterized by recurrent venous thrombosis and that has material basis in heterozygous mutation in the PROC gene on chromosome 2q14.

Genes annotated directly (1):
- PROC (protein C, inactivator of coagulation factors Va and VIIIa): confidence 5, MedlinePlus

Identifier: DOID:3756
Synonyms: Hereditary Thrombophilia Due To Protein C Deficiency; Protein C Deficiencies
Parent terms: is a autosomal dominant disease; is a thrombophilia; is a blood protein disease; is a Inherited Blood Coagulation Disease
